monocarboxylic acid transmembrane transporter activity
Danio rerio, Gene Ontology annotations

Enables the transfer of monocarboxylic acids from one side of a membrane to the other. A monocarboxylic acid is an organic acid with one COOH group.

Identifier: GO:0008028
Parent terms: is a carboxylic acid transmembrane transporter activity
Child terms with annotated genes: creatine transmembrane transporter activity (1); lactate transmembrane transporter activity (1); uronic acid transmembrane transporter activity (2); fatty acid transmembrane transporter activity (5); formate transmembrane transporter activity (1); phosphoenolpyruvate transmembrane transporter activity (1); monocarboxylate:sodium symporter activity (2)
Aspect: molecular function
Evidence codes: IBA biological aspect of ancestor; IEA electronic annotation; IMP mutant phenotype

Genes annotated directly (1):
- slc16a6a (solute carrier family 16 member 6a): enables, IMP PMID:22302940

Genes annotated directly: enables, IEA (5):
- slc16a8 (solute carrier family 16 member 8)
- slc16a3a (solute carrier family 16 member 3a)
- slc16a7 (solute carrier family 16 member 7)
- zgc:165507 (zgc:165507)
- slc16a1b (solute carrier family 16 member 1b)

Genes annotated directly: enables, IBA (4):
slc16a5a, slc16a4, slc16a6b, si:dkey-246g23.4

Further genes annotated to more specific terms (12):
slc17a5, slc25a35, ucp2, slc5a12, abcd4, slc26a5, slc5a8l, mfsd2ab, slc16a12b, mfsd2aa, si:ch1073-513e17.1, abcd1
